Organism: Homo sapiens
Source: ChEA3 tissue library, muscle
Content: genes co-expressed with the factor in samples of this tissue

Co-expressed genes (300):
AIMP1, MTIF3, TSLIG2, FASTKD3, TRMT61B, PEX3, LRIF1, LACTB2, CCDC25, MRPL39, PAK1IP1, RIOX2, TANK, WDR53, TFB2M, IFT46, POLR3F, THAP1, SYF2, ZNF576, RWDD3, NUB1, EMC2, CHMP2B, PCGF1,
COPS2, MPHOSPH10, ALKBH3, NDUFAF2, ZCRB1, PSME3IP1, SIRAL1, KRCC1, MSL3, ZMAT2, CDADC1, EBAG9, NKAPD1, ZCWPW2, RBM34, FAM114A2, PTPMT1, IFT74, GON7, BLOC1S2, RIDA, ARL14EP, ASNSD1, FUNDC1, PDCD5,
RPF2, THOC7, CCDC59, TRAPPC13, TTC1, RWDD1, ZNF830, MRPS22, IER3IP1, NCK1, WBP4, METAP2, TRMT10C, AMZ2, METTL5, TPRKB, UPF2, CCDC47, RAB2A, HDDC2, RTF2, C1D, COMMD3, ALKBH2, WASHC3,
SNRNP27, AMZ2P1, CEP20, NIF3L1, BRCC3, TTF1, UMAD1, TIMMDC1, RIOK2, LARP7, MPHOSPH6, C18ORF21, RAD17, MCEE, CIRSR, MRPL53, CFAP298, OXSM, TRIAP1, MBD2, BCAS2, LAMTOR2, ZCCHC10, CCDC28A, METTL23,
PPP2R3C, ZBTB14, AK6, ZSCAN26, NHEJ1, RIOK1, MOCS2, HIKESHI, ALKBH8, MRPS10, PPCS, LACTB, ABRAXAS2, CLINT1, ANKRD49, TMEM126A, SELENOS, CGRRF1, MRPS35, SDHAF3, CDC26, CAMLG, MED7, RMND1, PUS3,
DNAJC19, OTUD6B, METTL18, DNAJC12, HACL1, ATG5, LTV1, ASF1A, FRG1, BLVRA, GTPBP8, CEP63, CBLL1, MRM2, DDX47, PSMD6, WDSUB1, TIGD7, PSMC2, PTER, ERMARD, STX18, SDAD1P1, GOLPH3L, TAF13,
CCDC110, RAB9A, GTF2F2, SHLD1, ZBED11, SUGCT, THYN1, BBS4, RBIS, NDUFAF7, MYNN, UBE2V2, PLGRKT, COA6, SRP54, CWC27, PFDN4, LSM3, ZDHHC6, PRIMPOL, MRPL13, SUMO1, CHCHD1, ZCCHC17, MED31,
THNSL1, MRPL33, NRBF2, TMEM126B, ATG3, SMIM20, BCCIP, MRPL1, CDK7, CCDC82, ZNF271P, LENG1, ACTR6, GGCT, PPID, SCP2, OSER1, RNF20, NMI, CRIPT, TMEM186, JRKL, VPS29, IFTAP, YEATS4,
COA5, ARL1, VPS26A, PSMA4, GNPDA2, NAE1, GTF3C6, ESF1, LYSET, DYRK4, ABITRAM, PIGF, LEO1, DCPH1, KRT10-AS1, MAGOH, TBP, FSAF1, MRFAP1L1, C1orf54, MMADHC, KGD4, FAM204A, BOLA3, MTRES1,
ETFRF1, AP1AR, DPY30, MTERF3, MRPL51, UXT, NSL1, PSME1, ACP1, TATDN3, ODR4, SETD9, ZCWPW1, TFB1M, PEX12, EXOSC5, HTATIP2, PDCD10, SDAD1, MRPS18C, COX16, ADPRM, DCPS, ZNF502, NSMCE1,
MRPL45, ENY2, ZNF182, TEX30, PDCL3, PSMA3, MED21, PTS, CWC25, SNW1, MIX23, ABHD10, YAE1, CHURC1, SLC35A1, LRRC23, KBTBD3, CLNS1A, SMIM30, CCDC174, LAMTOR3, MRPL44, TMEM60, EIF2S2, RSL1D1,
UQCR10, RBMX2, EIF2A, TBK1, MRPL32, GLRX2, UQCC6, RPAP3, CHURC1-FNTB, BPGM, UFSP2, ISY1, NGDN, UBE2F, NAA20, NTAQ1, SFR1, ZNF354A, RSL24D1, RP9P, CCDC126, CFAP36, BECN1, SMUG1, MBLAC2

Transcription factor: MBD4 (methyl-CpG binding domain 4, DNA glycosylase)
